# regulation of carbohydrate metabolic process

Organism: Arabidopsis thaliana
Source: Gene Ontology annotations
Aspect: biological process
Evidence codes: IDA direct assay; IMP mutant phenotype

Any process that modulates the frequency, rate or extent of the chemical reactions and pathways involving carbohydrates.

Genes annotated directly (8):
- AT1G34320 (Ikzf5 (DUF668)): involved in, IMP PMID:25062973
- AT5G08660 (D-lactate dehydrogenase (DUF668)): involved in, IMP PMID:25062973
- ISI1 (binding protein): acts upstream of or within, IMP PMID:16805736
- PAP2: acts upstream of or within, IMP PMID:22269069
- THM1 (thioredoxin M-type 1): involved in, IDA PMID:19631646; IDA PMID:19825612
- TRX-M4 (thioredoxin M-type 4): involved in, IDA PMID:19631646
- TRXF1 (thioredoxin F-type 1): involved in, IDA PMID:19631646
- WRI1 (Integrase-type DNA-binding superfamily protein): acts upstream of or within, IMP PMID:9733529

Further genes annotated to more specific terms (73):
- OBP2 (Dof-type zinc finger DNA-binding family protein)
- AT1G16860 (Ubiquitin-specific protease family C19-related protein)
- SNF4 (sucrose nonfermenting-like protein)
- AT5G22794 (uncharacterized protein)
- UKL3 (uridine kinase-like 3)
- CSI1 (binding protein)
- AT1G27070 (5'-AMP-activated protein kinase-like protein)
- CSN5B (COP9-signalosome 5B)
- Cand7 (Lung seven transmembrane receptor family protein)
- MYB41 (myb domain protein 41)
- AT2G41090 (Calcium-binding EF-hand family protein)
- RAC10 (RAC-like 10)
- AT4G32190 (Myosin heavy chain-related protein)
- AT1G01320 (Tetratricopeptide repeat (TPR)-like superfamily protein)
- AT1G04770 (Tetratricopeptide repeat (TPR)-like superfamily protein)
- SSP5 (SCP1-like small phosphatase 5)
- SFR6 (sensitive to freezing 6)
- MYB28 (myb domain protein 28)
- MYB76 (myb domain protein 76)
- KOB1 (elongation defective 1 protein / ELD1 protein)
- FKF1 (flavin-binding, kelch repeat, f box 1)
- AT2G04650 (ADP-glucose pyrophosphorylase family protein)
- NF-YC4 (nuclear factor Y, subunit C4)
- MFP1 (MAR binding filament-like protein 1)
- AT1G78880 (Ubiquitin-specific protease family C19-related protein)
- SSP4 (SCP1-like small phosphatase 4)
- AT1G42430 (inactive purple acid phosphatase-like protein)
- MYB118 (myb domain protein 118)
- UKL5 (uridine kinase-like 5)
- SSP4b (SCP1-like small phosphatase 4b)
- AT1G77460 (CELLULOSE SYNTHASE INTERACTIVE 3)
- AT5G39790 (PROTEIN TARGETING TO STARCH (PTST))
- AT1G44830 (Integrase-type DNA-binding superfamily protein)
- IQD5 (IQ-domain 5)
- IRX6 (COBRA-like extracellular glycosyl-phosphatidyl inositol-anchored protein family)
- AT1G44120 (CELLULOSE SYNTHASE INTERACTIVE 2)
- MYB29 (myb domain protein 29)
- CP12-1 (CP12 domain-containing protein 1)
- MYB115 (myb domain protein 115)
- CP12-2 (CP12 domain-containing protein 2)
- UKL4 (uridine kinase-like 4)
- NTRC (NADPH-dependent thioredoxin reductase C)
- IDD14 (indeterminate(ID)-domain 14)
- AMR1 (ascorbic acid mannose pathway regulator 1)
- TIP1 (Ankyrin repeat family protein with DHHC zinc finger domain-containing protein)
- eEF-1Bb1 (translation elongation factor EF1B/ribosomal protein S6 family protein)
- AT1G74910 (ADP-glucose pyrophosphorylase family protein)
- UKL2 (uridine kinase-like 2)
- nMAT1 (Intron maturase, type II family protein)
- AT2G41770 (transmembrane protein, putative (DUF288))
- NUDT7 (MutT/nudix family protein)
- AT1G74350 (Intron maturase, type II family protein)
- AT2G28315 (Nucleotide/sugar transporter family protein)
- ABI4 (Integrase-type DNA-binding superfamily protein)
- TMAC2 (AFP2 (ABI five-binding protein 2) family protein)
- AT5G06610 (lipase (DUF620))
- LST8-1 (Transducin/WD40 repeat-like superfamily protein)
- AT2G01070 (Lung seven transmembrane receptor family protein)
- AT2G25450 (2-oxoglutarate (2OG) and Fe(II)-dependent oxygenase superfamily protein)
- AT1G64360 (uncharacterized protein)
- AT5G03420 (5'-AMP-activated protein kinase-like protein)
- CP12-3 (CP12 domain-containing protein 3)
- PPa1 (pyrophosphorylase 1)
- AT3G57420 (transmembrane protein, putative (DUF288))
- AT5G63370 (Protein kinase superfamily protein)
- AVP1 (Inorganic H pyrophosphatase family protein)
- ATSDI1 (Tetratricopeptide repeat (TPR)-like superfamily protein)
- AT3G55760 (uncharacterized protein)
- PDK (pyruvate dehydrogenase kinase)
- QQS (qua-quine starch)
- LIF2 (RNA-binding (RRM/RBD/RNP motifs) family protein)
- EIN3 (Ethylene insensitive 3 family protein)
- UK/UPRT1 (uridine kinase/uracil phosphoribosyltransferase 1)

Identifier: GO:0006109
Synonyms: regulation of carbohydrate metabolism
Parent terms: is a regulation of primary metabolic process
Regulates: regulates carbohydrate metabolic process
Child terms with annotated genes: regulation of glucose metabolic process (6); regulation of polysaccharide metabolic process (44); regulation of carbohydrate biosynthetic process (66); regulation of carbohydrate catabolic process (4); negative regulation of carbohydrate metabolic process (10); positive regulation of carbohydrate metabolic process (7); regulation of raffinose metabolic process (2)
